# GOBP_LATE_ENDOSOME_TO_VACUOLE_TRANSPORT_VIA_MULTIVESICULAR_BODY_SORTING_PATHWAY

Organism: Homo sapiens
Source: MSigDB 2026.2.Hs, GO biological process

late endosome to vacuole transport via multivesicular body sorting pathway

Members (24):
- MVB12B (multivesicular body subunit 12B)
- MVB12A (multivesicular body subunit 12A)
- VPS28 (VPS28 subunit of ESCRT-I)
- TSG101 (tumor susceptibility 101)
- CHMP5 (charged multivesicular body protein 5)
- SNF8 (SNF8 subunit of ESCRT-II)
- CHMP4C (charged multivesicular body protein 4C)
- VPS37B (VPS37B subunit of ESCRT-I)
- PTPN23 (protein tyrosine phosphatase non-receptor type 23)
- VPS37D (VPS37D subunit of ESCRT-I)
- VPS25 (vacuolar protein sorting 25 homolog)
- VPS36 (vacuolar protein sorting 36 homolog)
- STAM (signal transducing adaptor molecule)
- HGS (hepatocyte growth factor-regulated tyrosine kinase substrate)
- VTA1 (vesicle trafficking 1)
- CHMP6 (charged multivesicular body protein 6)
- CHMP7 (charged multivesicular body protein 7)
- STAM2 (signal transducing adaptor molecule 2)
- CHMP4B (charged multivesicular body protein 4B)
- CHMP4BP1 (charged multivesicular body protein 4B pseudogene 1)
- UBAP1 (ubiquitin associated protein 1)
- VPS37A (VPS37A subunit of ESCRT-I)
- CHMP4A (charged multivesicular body protein 4A)
- VPS37C (VPS37C subunit of ESCRT-I)

Exact source: GO:0032511
